Transcription factor: KLF9 (KLF transcription factor 9) (part 4 of 7)
Species: Homo sapiens
Database: UniBind robust binding sites
Method: ChIP-seq peaks with a well-placed motif match, within 1000 bases of a transcription start site; from most of the collection's experiments

Genes with a site, most supported first, continued:
TNRC6C, TMC6, PGS1, ENSG00000267432, USP36, C1QTNF1, AC116025.2, ENSG00000280351, MIR3065, MIR338, NPLOC4, TSPAN10, SLC25A10, MCRIP1, ANAPC11, ALYREF, MAFG, MILIP, PYCR1, LRRC45, DCXR, DCXR-DT, CCDC57, SLC16A3, NARF,
NARF-AS2, FOXK2, QTGAL, AC144831.1, MYL12B, MYL12-AS1, ENSG00000177337, LINC00667, ENSG00000264575, AP001496.2, ZBTB14, ARHGAP28, ENSG00000266441, PTPRM, GACAT2, NDUFV2, ENSG00000265257, ENSG00000288939, AP005432.2, PPP4R1, AP005120.1, MPPE1, AP001269.4, TUBB6, ENSG00000266969,
LDLRAD4, ANKRD20A5P, CYP4F35P, ROCK1, ESCO1, SNRPD1, ABHD3, GATA6, GATA6-AS1, LAMA3, TTC39C, CABYR, IMPACT, KCTD1, AQP4-AS1, CDH2, AC017100.1, GAREM1, LOC112268208, ASXL3, ENSG00000267642, NOL4, ZSCAN30, ZNF271P, AC011815.1,
ZNF24, ZNF396, INO80C, ENSG00000267140, ENSG00000289891, SETBP1, SETBP1-DT, PSTPIP2, ATP5F1A, HAUS1, PIAS2, KATNAL2, HDHD2, ENSG00000286583, DYM, LIPG, ME2, SMAD4, ENSG00000289868, MEX3C, POLI, ENSG00000277324, C18orf54, STARD6, TCF4,
LOC105372126, WDR7, ONECUT2, NARS1, PMAIP1, TNFRSF11A, PHLPP1, BCL2, VPS4B, SERPINB5, TMX3, RTTN, LOC105372180, CYB5A, PTGR3, ZNF516, ZNF516-DT, MBP, NFATC1, TXNL4A, RBFA, AC090360.1, PLPP2, C2CD4C, SHC2,
MADCAM1, ENSG00000267751, PALM, PTBP1, R3HDM4, CNN2, ABCA7, ARHGAP45, POLR2E, SBNO2, DAZAP1, C19orf25, PLK5, AC027307.1, ADAMTSL5, ATP8B3, AC012615.4, ABHD17A, ADAT3, SCAMP4, CSNK1G2, ENSG00000275468, MKNK2, AMH, MIR4321,
RNU6-993P, GNG7, THOP1, ZNF555, ZNF77, TLE6, TLE2, MATK, SIRT6, ANKRD24, SH3GL1, AC011498.2, DPP9-AS1, SAFB2, SAFB, ENSG00000289543, ENSG00000267299, CLPP, AC011491.3, KHSRP, GPR108, MIR6791, ZNF557, MBD3L3, INSR,
ENSG00000267952, MCOLN1, PNPLA6, AC010336.3, PRR36, LRRC8E, TGFBR3L, TIMM44, AC010336.8, CERS4, AC022146.2, ADAMTS10, ZNF699, ZNF559, ZNF559-ZNF177, ZNF561, ZNF561-AS1, ZNF562, ENSG00000196605, PIN1, PIN1-DT, PPAN, PPAN-P2RY11, DNMT1, S1PR2,
ICAM4-AS1, RAVER1, AC114271.1, PDE4A, S1PR5, ILF3-DT, QTRT1, YIPF2, TIMM29, LDLR, PLPPR2, EPOR, ZNF627, ZNF441, ZNF700, ENSG00000267179, ZNF433-AS1, ZNF433, ZNF20, ENSG00000213297, ZNF625, ZNF443, ENSG00000268870, ZNF709, ENSG00000269755,
ENSG00000196826, ZNF564, ZNF791, ZNF490, ENSG00000269242, MAN2B1, WDR83, TNPO2, BEST2, MIR5684, RTBDN-AS1, RTBDN, MAST1, GCDH, FARSA, RAD23A, NACC1, ENSG00000267598, YJU2B, IL27RA, AC022098.2, PALM3, AC011509.3, ADGRE5, GIPC1,
ADGRE3, ZNF333, ENSG00000268564, AKAP8L, TPM4, ENSG00000279198, NR2F6, MRPL34, ABHD8, DDA1, ANO8, TMEM221, COLGALT1, MAP1S, RPL18A, MPV17L2, RAB3A, AC005759.1, GDF15, MIR3189, ISYNA1, KXD1, UPF1, GDF1, CERS1,
SLC25A42, ENSG00000288837, NR2C2AP, SUGP1, MAU2, CILP2, PBX4, LPAR2, ZNF429, ZNF43, LINC00662, LINC02987, PLEKHF1, C19orf12, ENSG00000289030, ZNF536, ZNF507, NUDT19, ENSG00000267475, RHPN2, AC008738.1, ENSG00000289378, ENSG00000277013, ENSG00000289539, PDCD2L,
UBA2, LOC124904695, ZNF181, AC020910.5, ZNF599, SCN1B, USF2, TMEM147, TMEM147-AS1, AD000090.1, ENSG00000226510, IGFLR1, NFKBID, ENSG00000280194, LRFN3, SYNE4, ALKBH6, ENSG00000248101, LOC101927572, WDR62, THAP8, TBCB, POLR2I, ZNF146, ZNF565,
ZFP82, ZNF382, ZNF461, ZNF790, ZNF345, ENSG00000291239, ZNF875, ZNF793, ZNF793-AS1, SIPA1L3, WDR87, DPF1, C19orf33, MAP4K1-AS1, ACTN4, ECH1, HNRNPL, AC011455.1, FBXO17, AC011455.6, FBXO27, PAK4, IFNL1, PAF1, MED29,
ENSG00000288919, ZFP36, RPS16, TIMM50, PSMC4, MAP3K10, SERTAD3-AS1, SHKBP1, LTBP4, COQ8B, ITPKC, SNRPA, ACTMAP, RAB4B, ENSG00000171570, EGLN2, CYP2S1, CCDC97, LOC105372401, B9D2, Metazoa_SRP, RPS19, ATP1A3, ENSG00000285505, POU2F2,
ENSG00000254887, MIR4323, ZNF526, ETHE1, ZNF575, XRCC1, PINLYP, L34079.3, ZNF576, IRGQ, SRRM5, CADM4, SMG9, ZNF45, ENSG00000267173, ZNF285, ZNF180, PVR, BCL3, APOE, MARK4, ERCC2, MIR330, GIPR, ENSG00000279407,
ENSG00000267395, SYMPK, MYPOP, NOVA2, CCDC61, IGFL4, HIF3A, PPP5C, ENSG00000269151, CCDC8, PRKD2, STRN4, FKRP, ARHGAP35, ZC3H4, MIR3190, MIR3191, BBC3, MEIS3, SLC8A2, KPTN, ENSG00000268061, ENSG00000279861, AC010519.1, NOP53,
SELENOW, EMP3, TMEM143, SYNGR4, RPL18, AC022154.1, CA11, LOC105372432, AC026803.2, GYS1, RUVBL2, AC011450.1, TEAD2, GFY, FLT3LG, ENSG00000273189, FCGRT, PRRG2, NOSIP, PRR12, RRAS, MED25, MIR4749, AC018766.1, ATF5,
VRK3, ZNF473, ZNF473CR, ZNF473-AS1, KCNC3, LRRC4B, SHANK1, KLK4, ENSG00000267905, ETFB, PPP2R1A, ZNF836, ENSG00000267827, AC010320.1, ZNF766, ZNF480, AC010320.3, ZNF880, ZNF808, ZNF701, LOC137778871, ZNF83, LOC122539214, ZNF611, ZNF28,
ZNF468, ZNF320, ZNF888, ENSG00000269646, ZNF321P, ZNF160, ENSG00000291131, ZNF677, ZNF845, ZNF525, ZNF765, ZNF761, TPM3P9, ZNF813, MIR935, CNOT3, TSEN34, LENG9, RDH13, EPS8L1, TNNI3, ENSG00000267110, BRSK1, COX6B2, IL11,
RPL28, UBE2S, NAT14, SSC5D, SBK2, ZNF579, ZNF524, CCDC106, EPN1, AC008735.2, ZSCAN5A, ZSCAN5A-AS1, ZNF582, ZNF582-DT, ZNF667-AS1, ZNF667, ZNF471, ZFP28, ZFP28-DT, ZNF470, ZNF470-DT, ZNF71, ZIM2-AS1, ZNF805, ZNF749,
ZNF549, ZNF416, ZNF211, TPRG1LP1, ZNF417, ENSG00000269476, ZNF606, ZNF606-AS1, ZNF329, ZNF274, ZNF497, ENSG00000268230, ENSG00000269054, ENSG00000252211, ZNF837, ZNF584, ENSG00000232098, ZNF324B, ZNF324, FAM110C, SH3YL1, ACP1, ADI1, LOC124907725, COLEC11,
RNF144A, ENSG00000236008, ID2, KIDINS220, MBOAT2, ENSG00000290023, GRHL1, CYS1, ODC1, ENSG00000257135, LINC01954, ROCK2, LINC00570, NTSR2, LPIN1, CYRIA, MATN3, HS1BP3, GDF7, ATAD2B, FKBP1B, TP53I3, PFN4, ITSN2, DNAJC27,
DNAJC27-AS1, EFR3B, ENSG00000289567, DTNB, KCNK3, SLC35F6, CENPA, DPYSL5, MAPRE3, AGBL5-AS1, KHK, ENSG00000227938, SPDYA, AC097724.1, TRMT61B, WDR43, YIPF4, LTBP1, ENSG00000119812, CRIM1, HEATR5B, GPATCH11, NDUFAF7, CEBPZ, CDC42EP3,
RMDN2, ENSG00000271443, GALM, EML4-AS1, KCNG3, PRKCE, ATP6V1E2, RHOQ, SOCS5, ENSG00000222005, TTC7A, MCFD2, ENSG00000234690, FBXO11, LOC100506235, PSME4, ACYP2, SPTBN1, USP34, FAM161A, ENSG00000289247, OTX1, PELI1, AC012368.1, AFTPH,
ENSG00000260101, SLC1A4, RAB1A, SPRED2, LOC105369167, PPP3R1-AS1, AAK1, MXD1, PCBP1, PCBP1-AS1, ADD2, VAX2, ENSG00000277764, TEX261, LOC105374796, ENSG00000258881, DYSF, CYP26B1, ENSG00000289615, SPR, AC073046.1, BOLA3, BOLA3-DT, WDR54, ENSG00000159239,
C2orf81, RTKN, PCGF1, LOXL3, HK2-DT, AC022210.2, LINC01964, TCF7L1, TGOLN2, ENSG00000290110, CAPG, SH2D6, GGCX, VAMP8, USP39, C2orf68, POLR1A, PTCD3, KDM3A, CHMP3, RNF103, EIF2AK3-DT, ENSG00000287362, ZNF514, ZNF2,
ENSG00000289685, ZNF892, ENSG00000289370, KCNIP3, ADRA2B, STARD7, ENSG00000204685, CIAO1, NEURL3, LOC105373496, ARID5A, CNNM4, INPP4A, MGAT4A, MITD1, MRPL30, TXNDC9, REV1, TBC1D8, TBC1D8-AS1, CNOT11, POU3F3, AC018730.1, UXS1, MALL,
BUB1, ACOXL, MERTK, PAX8-AS1, ZNG1B, MIR1302-3, ENSG00000287165, WASH2P, ACTR3, AC110769.2, ACTR3-AS1, C1QL2, STEAP3, CFAP221, AC012363.2, BIN1, HS6ST1, LINC02572, ENSG00000286957, LINC01856, PTPN18, FAM168B, PLEKHB2, GPR39, LYPD1,
NCKAP5-AS2, ENSG00000289974, ACVR2A, LYPD6B, RBM43, AC079790.1, CACNB4, ACVR1C, TANC1, BAZ2B-AS1, CD302, AC009961.4, GRB14, SCN9A, LRP2, METTL5, GAD1, AC007405.2, GORASP2, CYBRD1, DLX2, RAPGEF4, RAPGEF4-AS1, CDCA7, OLA1,
CIRSR, SCRN3, CHN1, LNPK, HOXD11, HNRNPA3, AC079305.3, MIR4444-1, CHROMR, FKBP7, ITPRID2, ENSG00000260742, DNAJC10, PMS1, ORMDL1, NEMP2, NEMP2-DT, GLS, STAT1, MYO1B, MYO1B-AS1, ANKRD44, ENSG00000225979, C2orf69, LOC101927687,
KCTD18, ORC2, ENSG00000183308, STRADB, TRAK2, ALS2, ENSG00000289490, ICA1L, RAPH1, NRP2, ZDBF2, MAP2, RPE, PECR, TMEM169, IGFBP2, AC021016.3, CDK5R2, RETREG2, GMPPA, AC053503.5, STK11IP, EPHA4, AC079834.2, WDFY1,
ENSG00000286239, SERPINE2, COL4A4, COL4A3, AGFG1, MIR5703, SLC19A3, ITM2C, PSMD1, NUCLEOLIN, PTMA, PDE6D, EIF4E2, TIGD1, MIR5001, EFHD1, NGEF, DGKD, AC013726.1, ARL4C, SH3BP4, GBX2-AS1, GBX2, ACKR3, RAB17,
RAB17-DT, UBE2F, UBE2F-SCLY, ERFE, ILKAP, HES6, IFT54, GPC1, KIF1A, PPP1R7, PASK, FARP2, STK25, ENSG00000289555, BOK, LOC105373974, RNA5SP122, DTYMK, D2HGDH, ENSG00000233806, ZCCHC3, SOX12, FAM110A, RAD21L1, SNPH,
ZNF343, NOP56, MIR1292, PCED1A, VPS16, MRPS26, ATRN, SMOX, PRNP, RASSF2, SLC23A2, CRLS1, MCM8-AS1, FERMT1, PAK5, AL354824.1, JAG1, PCSK2, AL359511.3, SEC23B, SMIM26, ENSG00000284776, LINC00652, LCDR, INSM1,
NKX2-2, ENSG00000289431, THBD, ENSG00000234832, CST3, SYNDIG1, ACSS1, PYGB, ABHD12, GINS1, NANP, ZNF337-AS1, ZNF337, FRG1BP, HM13, TTLL9, PDRG1, XKR7, ENSG00000226239, TM9SF4, AL133343.1, ACTL10, NECAB3, AL121906.1, E2F1,
ZNF341, LOC124904890, TP53INP2, GGT7, MYH7B, GSS, PROCR, MMP24OS, FER1L4, CPNE1, RBM12, ROMO1, NFS1, DLGAP4-AS1, TGIF2-RAB5IF, DSN1, MTCL2, MROH8, RPN2, SRC, TGM2, PPP1R16B, SRSF6, ENSG00000288000, L3MBTL1,
TOX2, TTPAL, SERINC3, ADA, KCNK15, LINC01260, AL118522.1, YWHAB, AL008725.1, STK4, STK4-DT, SLPI, SYS1, SYS1-DBNDD2, WFDC2, NEURL2, PCIF1, AL162458.1, AL133520.1, SLC2A10, ZMYND8, ENSG00000289848, SULF2, CSE1L, CSE1L-DT,
STAU1, DDX27, ZNFX1, ZFAS1, SNORD12C, ENSG00000274760, ENSG00000277830, KCNB1, SNAI1, AL161937.1, LINC01275, PARD6B, ADNP, ADNP-AS1, KCNG1, NFATC2, TFAP2C, ENSG00000218018, STX16, STX16-NPEPL1, NELFCD, ENSG00000285091, LOC105372703, ENSG00000289236, PSMA7,
HRH3, ADRM1, MIR4758, LAMA5, RBBP8NL, LOC105372710, AL357033.3, MRGBP, OGFR, OGFR-AS1, MIR124-3, EEF1A2, LOC105372725, PTK6, FNDC11, GMEB2, MHENCR, ENSG00000273154, SLC2A4RG, ZBTB46, ZNF512B, SAMD10, LKAAEAR1, USP25, MIR99AHG,
AP001172.2, CXADR, C21orf91, JAM2, ADAMTS1, USP16, AF129075.2, ENSG00000156273, TIAM1, HUNK, MIS18A-AS1, OLIG2, OLIG1, AP000282.1, IFNAR2, IFNAR2-IL10RB, RCAN1, ENSG00000288711, RIPPLY3, AP001432.1, DYRK1A, AP001437.1, AP001437.2, ETS2, B3GALT5,
B3GALT5-AS1, ENSG00000280109, PRDM15, AP001619.1, C2CD2, ZBTB21, ZNF295-AS1, AP001053.1, RRP1, CFAP410, AP001062.2, ENSG00000230061, ADARB1, SSR4P1, ENSG00000288842, COL18A1, ENSG00000273796, ENSG00000288885, ENSG00000289224, S100B, ADA2, CECR2, BID, MICAL3, PEX26,
AC016027.1, ENSG00000288683, TMEM191B, DGCR2, ESS2, ENSG00000260924, ENSG00000289481, TXNRD2, COMT, DGCR8, AC006547.2, TRMT2A, RANBP1, ZDHHC8, LINC00896, RTN4R, TMEM191A, THAP7, THAP7-AS1, UBE2L3, LOC107985532, MIR301B, MIR130B, YPEL1, MAPK1,
RSPH14, RAB36, ZDHHC8BP, ENSG00000224277, GUSBP11, ENSG00000290440, CHCHD10, SMARCB1, DERL3, CABIN1, SPECC1L, ENSG00000215464, SPECC1L-ADORA2A, ADORA2A, SNRPD3, GUCD1, GGT1, LRRC75B, SGSM1, MIAT, ENSG00000226912, MN1, TTC28, HSCB, CHEK2,
ZNRF3, ZNRF3-AS1, RHBDD3, EWSR1, NEFH, AC000035.1, LIF, LIF-AS2, OSM, RNF215, MTFP1, SLC35E4, AC005005.3, SELENOM, PLA2G3, RNF185, MIR3928, DRG1, EIF4ENIF1, AL096701.4, PRR14L, YWHAH-AS1, ENSG00000230866, SYN3, Z82244.1,
HMOX1, RBFOX2, Z95114.4, MYH9, MYH9-DT, TXN2, EIF3D, LGALS1, H1-0, MIR658, EIF3L, MICALL1, CSNK1E, KDELR3, TOMM22, ENSG00000228274, JOSD1, CBX6, AL031590.1, LOC124905119, SYNGR1, SACK1F, ST13, XPNPEP3, L3MBTL2,
ZC3H7B, TOB2, ENSG00000289841, C22orf46P, TNFRSF13C, CENPM, SEPTIN3, SMDT1, TCF20, ENSG00000182057, LOC101927344, RRP7A, SERHL2, POLDIP3, Z93241.1, RNU12, TSPO, TTLL12, EFCAB6, EFCAB6-DT, PNPLA3, SAMM50, RTL6, KIAA0930, FBLN1,
ENSG00000235159, ENSG00000289044, ENSG00000197182, CELSR1, PIM3, SELENOO, TRABD-AS1, MAPK12, SBF1, ADM2, NCAPH2, LMF2, SCO2, CHKB, CHKB-DT, MAPK8IP2, RABL2B, RPL23AP82, TRNT1, LRRN1, ENSG00000144455, ITPR1, ITPR1-DT, LOC124906209, BHLHE40,
AC026202.2, MIR4790, LMCD1, ENSG00000227110, TTLL3, CRELD1, PRRT3-AS1, AC022007.1, SLC6A1, MKRN2, CAND2, NUP210, ENSG00000223398, ENSG00000238138, CHCHD4, NR2C2, FGD5-AS1, RBSN, ENSG00000289750, RFTN1, PLCL2, SATB1, ENSG00000228956, KAT2B, UBE2E2,
UBE2E2-DT, UBE2E1, RPL15, NR1D2, THRB, ENSG00000228791, ENSG00000265028, ENSG00000272554, MIR4442, RBMS3, OSBPL10-AS1, GPD1L, CMTM8, AC097639.1, CMTM7, CNOT10, GLB1, TMPPE, LRRFIP2, ENSG00000290046, VILL, ACVR2B-AS1, GORASP1, TTC21A, CSRNP1,
ZNF621, ULK4, TRAK1, SS18L2, ENSG00000289558, ZBTB47, ENSG00000230084, AC006058.3, TCAIM, AC104187.1, ENSG00000186448, ENSG00000233509, ZNF501, TMEM158, PTH1R, MYL3, NBEAL2, KIF9, KLHL18, DHX30, MAP4, ZNF589, PLXNB1, CCDC51, TMA7,
SHISA5, MIR4793, NCKIPSD, P4HTM, LOC124909376, MIR425, USP19, LAMB2, KLHDC8B, GPX1, CAMKV, MON1A, SEMA3F, SLC38A3, LINC03143, SEMA3B, IFRD2, ZMYND10, NPRL2, CYB561D2, ENSG00000272104, AC096920.1, MANF, ENSG00000288988, PARP3,
RRP9, ABHD14B, ABHD14A-ACY1, ABHD14A, ENSG00000272762, ACY1, RPL29, ENSG00000285685, NT5DC2, NEK4, STIMATE, STIMATE-MUSTN1, SFMBT1, ENSG00000280417, PRKCD, ACTR8, SELENOK, ENSG00000289063, CCDC66, TASOR, DENND6A, DENND6A-DT, FLNB, RPP14, HTD2,
PDHB, FHIT, PTPRG, THOC7, SCAANT1, PRICKLE2, PRICKLE2-DT, ADAMTS9-AS2, EIF4E3, GXYLT2, PPP4R2, FAM86DP, LINC02018, ROBO1, C3orf38, ARL6, CRYBG3, ENSG00000282527, RIOX2, AC026100.1, CLDND1, CLDND1-AS1, ST3GAL6, ENSG00000239445, DCBLD2,
AC091212.1, COL8A1, ENSG00000184220, LNP1, TMEM45A, CEP97, NXPE3, ALCAM, BBX, NECTIN3, ENSG00000242242, PHLDB2, BOC, NAA50, QTRT2, CCDC191, ZBTB20, AC026341.1, ENSG00000288896, ARHGAP31, CFAP91, ENSG00000285585, FSTL1, EAF2, IQCB1,
PARP9, DTX3L, SLC49A4, PDIA5, SEC22A, KALRN, 7SK, ENSG00000280042, SNX4, TPRA1, PODXL2, ENSG00000285600, MGLL, RNU2-37P, RUVBL1-AS1, ENSG00000244300, RAB43, H1-10, MBD4, IFT122, FAM86HP, CDV3, RAB6B, SLCO2A1, ENSG00000240006,
AMOTL2, EPHB1, SLC35G2, DZIP1L, ESYT3, CEP70, NMNAT3, SPSB4, LRRC78P, TFDP2, GK5, XRN1, PLSCR4, GYG1, WWTR1, WWTR1-AS1, TSC22D2, SERP1, EIF2A, ENSG00000244265, MED12L, MBNL1, MBNL1-AS1, ARHGEF26, ARHGEF26-AS1,
SLC33A1, ENSG00000284952, LOC105374174, LINC00881, ENSG00000289409, CCNL1, SHOX2, RSRC1, MLF1, MLF1-DT, IQCJ-SCHIP1, SCHIP1, IL12A, B3GALNT1, NMD3, SPTSSB, PDCD10, SERPINI1, GOLIM4, ENSG00000206120, MYNN, SEC62, FHL1P1, AC026316.2, RPL22L1,
EIF5A2, AC061708.1, PLD1, TBL1XR1, ENSG00000240429, ZNF639, USP13, FXR1, DNAJC19, SOX2-OT, ENSG00000278026, B3GNT5, MCF2L2, SNHG33, KLHL24, MIR1224, ALG3, EEF1AKMT4, EEF1AKMT4-ECE2, EPHB3, EHHADH, MIR5588, MAP3K13, ETV5, EIF4A2,
AC112907.3, ENSG00000289971, P3H2, P3H2-AS1, CCDC50, FGF12, PLAAT1, LINC02026, LOC102724877, ATP13A3, ENSG00000233058, ENSG00000231770, LINC01972, LINC01968, ENSG00000224614, SDHAP1, DYNLT2B, TM4SF19-AS1, ENSG00000272741, UBXN7-AS1, FBXO45, WDR53, PAK2, SENP5, ENSG00000289446,
MELTF, SDHAP4, RUBCN, FYTTD1, LRCH3, CPLX1, TMEM175, GAK, CTBP1-DT, MAEA, FAM53A, FGFR3, NELFA, NICOL1, POLN, HAUS3, ENSG00000290263, ZFYVE28, CFAP99, FAM193A, NOP14, GRK4, DOK7, NSG1, STX18,
STX18-AS1, CRMP1, ENSG00000286176, MRFAP1L1, BLOC1S4, LOC389199, AFAP1, TRMT44, FAM86KP, LOC105369250, ENSG00000289865, NKX3-2, ENSG00000246095, BST1, NCAPG, DCAF16, SLIT2, ENSG00000289201, DHX15, LGI2, PI4K2B, SMIM20, RBPJ, ENSG00000288940, ARAP2,
ARAP2-AS1, FAM114A1, MIR574, WDR19, ENSG00000249207, RBM47, NSUN7, ENSG00000287182, LIMCH1, BEND4, ATP10D, ENSG00000286294, OCIAD2, DCUN1D4, SGCB, SNORA26, DANCR, LOC107986281, MIR4449, RASL11B, LNX1, KIT, KDR, CLOCK, ENSG00000272969,
POLR2B, NOA1, CENPC, YTHDC1, MOB1B, MOB1B-AS1, CXCL3, MTHFD2L, AC093677.2, PARM1, CDKL2, NAAA, SDAD1, FAM47E-STBD1, PAQR3, ENSG00000249307, ANTXR2, ENSG00000284516, SCD5, THAP9, THAP9-AS1, PLAC8, HPSE, GPAT3, NKX6-1,
MAPK10, PTPN13, SLC10A6, ABCG2, PYURF, PIGY, PIGY-DT, TIGD2, GPRIN3, CCSER1, SMARCAD1, SMARCAD1-DT, STPG2, EIF4E, AC019131.1, METAP1, MTTP, TRMT10A, SLC39A8, NFKB1, MANBA, UBE2D3, ENSG00000246560, CISD2, SLC9B1,
CXXC4, GSTCD, INTS12, NPNT, SGMS2, LEF1, LEF1-AS1, RPL34, RPL34-DT, FAM241A, NEUROG2, NEUROG2-AS1, ZGRF1, LARP7, CAMK2D, UGT8, PRSS12, USP53, ENSG00000178636, ARLN, CCNA2, BBS7, BBS7-DT, TRPC3-AS1, TRPC3,
FGF2, SPRY1, FAT4, PLK4, MFSD8, ABHD18, LARP1B, SLC7A11, ENSG00000145391, TBC1D9, ENSG00000273472, GAB1, OTUD4, SMAD1, ZNF827, POU4F2, TMEM184C, ENSG00000251298, NR3C2, LRBA, RPS3A, FBXW7, MIR4453HG, MIR4453, FHDC1,
TRIM2, ENSG00000288637, TLR2, GUCY1B1, ETFDH, C4orf46, MSMO1, SH3RF1, NEK1, HPF1, NEIL3, ENSG00000177822, AC108142.1, CDKN2AIP, ING2-DT, STOX2, IRF2, IRF2-DT, AC099343.4, CENPU, SNX25, CFAP97, CCDC110, ENSG00000249679, PDLIM3,
SDHA, CCDC127, ENSG00000260774, ENSG00000286001, SLC9A3-OT1, CEP72, ENSG00000249650, BRD9, TRIP13, TENT4A, LINC02226, MIR4458HG, AC091965.1, LOC100419318, SEMA5A, SNHG18, CCT5, ATPSCKMT, DAP, DAP-DT, OTULINL, OTULIN, OTULIN-DT, RETREG1-AS1, BASP1,
AMACR, ENSG00000289791, RAI14, RAD1, BRIX1, CPLANE1, CPLANE1-AS1, NUP155, EGFLAM, TTC33, PRKAA1, ENSG00000288911, RPL37, PLCXD3, RIMOC1, ENSG00000177738, ENSG00000251131, ANXA2R, NNT, ENSG00000248092, PARP8, PELO, ITGA1, SNX18, CDC20B,
MIR449C, MCIDAS, CCNO, CCNO-DT, IL6ST, IL6ST-DT, PDE4D, PDE4D-AS1, ELOVL7, SMIM15, ENSG00000251279, IPO11, NLN, SGTB, AK6, RAD17, TAF9, MARVELD2, MCCC2, ENSG00000285804, ENSG00000249085, FCHO2, ENSG00000272081, HEXB, NSA2,
GFM2, GCNT4, CERT1, POLK, F2R, ENSG00000225407, F2RL1, ENSG00000289924, WDR41, ARSB, HOMER1, ZFYVE16, ENSG00000289317, SSBP2, AC026726.1, RPS23, COX7C, ENSG00000245526, MEF2C-AS1, AC123595.2, AC123595.1, ARRDC3-AS1, NR2F1, RHOBTB3, ELL2,
RIOK2, AC008883.3, RGMB, SLCO4C1, PAM, ENSG00000272523, ENSG00000289260, TSLP, CAMK4, COMMD10, ENSG00000271918, SEMA6A, SEMA6A-AS2, DTWD2, TNFAIP8, LOX, SNX2, PRDM6, PRDM6-AS1, CEP120, CSNK1G3, ENSG00000288766, AC113398.2, ZNF608, ENSG00000251680,
FNIP1, ENSG00000273217, ENSG00000279584, ACSL6, ENSG00000231585, ENSG00000281938, P4HA2, SLC22A5, MIR3936HG, SEPTIN8, SHROOM1, C5orf15, SEC24A, SAR1B, CAMLG, DDX46, C5orf24, TXNDC15, NEUROG1, ENSG00000275646, ENSG00000274934, ENSG00000277524, SMAD5-AS1, CDC23, ENSG00000120709,
REEP2, ENSG00000289267, EGR1, SIL1, MATR3, PAIP2, DNAJC18, NRG2, PURA, LOC124900193, HBEGF, EIF4EBP3, APBB3, SLC35A4, MIR6831, PCDHGC4, ARAP3, ENSG00000289478, GNPDA1, NDFIP1, SPRY4, LINC01844, RBM27, RBM27-POU4F3, DPYSL3,
AFAP1L1, GRPEL2, ENSG00000285736, PCYOX1L, ENSG00000253618, SLC26A2, RPS14, ENSG00000254333, TNIP1, ENSG00000289970, SLC36A1, MFAP3, FAM114A2, HAND1, HAVCR2, MED7, ADAM19, ADRA1B, PWWP2A, CCNJL, CCNG1, ENSG00000254186, HMMR, NUDCD2, MAT2B,
PANK3, KCNIP1, MIR3912, FGF18, FBXW11, ENSG00000288799, CPEB4, HRH2, CPLX2, ARL10, CLTB, CDHR2, GPRIN1, SNCB, EIF4E1B, UNC5A, LMAN2, DBN1, HNRNPH1, MAML1, LINC00847, HEIH, LINC01962, ENSG00000250222, AC008443.9,
SNORD96A, EXOC2, ENSG00000271727, FOXQ1, GMDS, GMDS-DT, SERPINB6, ENSG00000271361, ENSG00000288612, SLC22A23, PRP4K, AL138831.1, CDYL, CDYL-AS1, NRN1, ENSG00000288860, DSP, DSP-AS1, SNRNP48, BLOC1S5, BLOC1S5-TXNDC5, SLC35B3, ENSG00000285219, TFAP2A-AS2, TFAP2A,
TMEM14C, TMEM14B, TMEM14B-DT, ENSG00000272162, MAK, NEDD9, ENSG00000145979, ENSG00000289257, RNF182, STMND1, CAP2, FAM8A1, ENSG00000286885, NUP153, ENSG00000272269, DEK, ID4, MBOAT1, ENSG00000227803, ENSG00000289981, NRSN1, MRS2, ALDH5A1, TDP2, ACOT13,
ENSG00000288851, LINC02980, H4C1, H4C2, H1-2, H3C4, H4C8, ENSG00000289447, H3C9P, BTN3A1, LINC00240, GUSBP2, ZNF391, ZNF184, AL021918.5, H4C11, H2BC15, H2AC15, ZSCAN16, PGBD1, ZSCAN31, ENSG00000289467, ENSG00000290051, ZKSCAN3, TRIM27,
PPP1R11, TRIM39, HCG18, ENSG00000270604, HLA-E, GNL1, ABCF1, ENSG00000290047, ATAT1, C6orf136, PPP1R18, NRM, TUBB, FLOT1, ENSG00000272273, VARS2, TCF19, CCHCR1, PRRC2A, ENSG00000289375, APOM, BAG6, C6orf47, ABHD16A, DDAH2,
CLIC1, LSM2, HSPA1B, ENSG00000289829, C2, EHMT2, ZBTB12, WHR1, DXO, GPSM3, TAP1, PSMB9, BRD2, SLC39A7, RNY4P10, RXRB, HSD17B8, B3GALT4, PFDN6, WDR46, RGL2, ENSG00000289100, TAPBP, ZBTB22, KIFC1,
PHF1, ZBTB9, ENSG00000274259, BAK1, LEMD2, GRM4, HMGA1, ENSG00000288879, PACSIN1, ILRUN, ILRUN-AS1, ENSG00000273870, DEF6, CLPSL2, SRPK1, BRPF3, ENSG00000246982, CDKN1A, DINOL, CPNE5, TBC1D22B, TMEM217, TMEM217B, LINC01276, USP49,
BICRAL, PTK7, TTBK1, CRIP3, DLK2, TJAP1, YIPF3, RSPH9, SLC29A1, RUNX2, ENSG00000271857, RCAN2, RCAN2-DT, CD2AP, ENSG00000270761, ENSG00000164393, CENPQ, MMUT, FBXO9, LOC128031835, ELOVL5, LRRC1-DT, LRRC1, HMGCLL1, DST,
BEND6, KIAA1586, BAG2, ENSG00000226803, RAB23, PHF3, COL19A1, FAM135A, FAM135A-AS1, SMAP1, B3GAT2, OGFRL1, LINC00472, DDX43, OOEP, CGAS, SLC17A5, CD109, CD109-AS1, PHIP, AL356776.2, AL132875.3, ELOVL4, LOC124901351, BCKDHB,
ME1, SNAP91, SNX14, SNHG5, ENSG00000213204, CFAP206, CNR1, RNGTT, ENSG00000289931, ENSG00000280277, SRSF12, RRAGD, LYRM2, CASP8AP2, BACH2, ENSG00000260271, UFL1, ENSG00000233797, KLHL32, FBXL4, USP45, ASCC3, ENSG00000260000, POPDC1, POPDC1-AS1,
ATG5, BEND3, PDSS2, SOBP, SNX3, ENSG00000286562, AFG1L, FOXO3, CD164, AL359711.2, AMD1, SLC16A10, HDAC2, ENSG00000228624, NT5DC1, LOC124901385, NUS1, ENSG00000289372, MAN1A1, AL078600.1, GJA1, PKIB, TRMT11, CENPW, RNF146,
MTCL3, ENSG00000255330, L3MBTL3, SAMD3, TMEM200A, LINC01013, CCN2, MOXD1, STX7, TBPL1, LOC128092253, SGK1, HBS1L, LOC124901405, AHI1, AHI1-DT, MAP3K5, IFNGR1, PERP, ARFGEF3, NHSL1, CCDC28A, CCDC28A-AS1, REPS1, CITED2,
ADGRG6, HIVEP2, ENSG00000229017, FUCA2, LTV1, EPM2A, AL023806.1, STXBP5-AS1, SAMD5, UST, ZC3H12D, GINM1, ULBP2, PPP1R14C, AKAP12, ZBTB2, RGS17, CNKSR3, LOC101928868, ENSG00000288520, TIAM2, TFB1M, AL117344.2, EZR-AS1, RSPH3,
TAGAP-AS1, SOD2, WTAP, ACAT2, SOD2-OT1, MAP3K4, MAP3K4-AS1, PACRG, PRKN, QKI, ENSG00000270419, C6orf118, ENSG00000112541, CEP43, Z94721.1, ENSG00000272980, Z94721.3, FAM120B, PDCD2, LOC105375118, DNAAF5, GET4, COX19, AC073957.2, TMEM184A,
PSMG3, PSMG3-AS1, ELFN1, ELFN1-AS1, LFNG, AMZ1, SDK1, SDK1-AS1, AC072054.1, FOXK1, RBAKDN, WIPI2, SLC29A4, LINC02983, ENSG00000273084, FSCN1, RNF216, ENSG00000235944, ENSG00000291099, CYTH3, GRID2IP, ZNF853, ENSG00000290835, C1GALT1, MIOS,
ENSG00000272894, RPA3, UMAD1, ENSG00000283549, ICA1, ENSG00000229970, ENSG00000244239, AHR, LOC101927609, ENSG00000283321, HDAC9, SP8, RAPGEF5, SNHG26, KLHL7, ENSG00000230658, IGF2BP3, ENSG00000289109, CCDC126, PALS2, GSDME, OSBPL3, SPMIP4, ENSG00000288962, SNX10,
SNX10-AS1, HOXA9, ENSG00000278020, ENSG00000278592, HOXA13, ENSG00000243766, ENSG00000276609, HIBADH, CREB5, PLEKHA8, ENSG00000287249, DPY19L1, SFRP4, ENSG00000231916, AMPH, ENSG00000259826, GLI3, C7orf25, PSMA2, MRPL32, ENSG00000256646, BLVRA, URGCP, URGCP-MRPS24, POLR2J4,
ENSG00000273432, ENSG00000290872, LINC00957, ENSG00000285596, ENSG00000290758, GCK, YKT6, ZMIZ2, H2AZ2, H2AZ2-DT, SNHG15, NACAD, FASTKD4, RAMP3, TNS3, HUS1, VOPP1, ENSG00000223475, SUMF2, LINC02848, AC092634.4, ERV3-1, CCT6P1, LINC03006, CCT6A2P,
TPST1, LINC00174, LINC03011, RABGEF1P1, TMEM248, SBDS, AUTS2, CT66, POM121, AC211476.2, BAZ1B, MLXIPL, STX1A, CLDN4, METTL27, LIMK1, CLIP2, ENSG00000287815, AC211433.2, GTF2IRD2B, PMS2P3, RHBDD2, ENSG00000289059, ENSG00000214439, ENSG00000291121,
GSAP, ENSG00000273341, MAGI2-AS3, CROT, TP53TG1, ENSG00000273623, ENSG00000276185, RUNDC3B, STEAP1, ENSG00000105793, ENSG00000280440, FZD1, MTERF1, LOC112267986, AKAP9, KRIT1, ANKIB1, ENSG00000285953, ENSG00000289027, PPP1R9A, PON2, PDK4, ENSG00000231170, DYNC1I1, SDHAF3,
ASNS, CCZ1P1, ENSG00000284707, LMTK2, TECPR1, TMEM130, TRRAP, SMURF1, PDAP1, BUD31, PTCD1, CPSF4, ZNF655, ENSG00000272647, ZSCAN21, ZNF3, COPS6, MBLAC1, AC073842.2, CASTOR3P, TSC22D4, ENSG00000289760, ENSG00000184414, ENSG00000289886, TFR2,
ACTL6B, GIGYF1, SRRT, ACHE, TRIM56, SERPINE1, PLOD3, ZNHIT1, FIS1, ENSG00000232445, IFT22, COL26A1, CUX1, MIR4285, ALKBH4, LRWD1, MIR5090, DPY19L2P2, PSMC2, ENSG00000235354, ENSG00000228393, ATXN7L1, HBP1, LAMB1, DOCK4,
ZNF277, IFRD1, LOC128031837, ENSG00000288640, TMEM168, FOXP2, MDFIC, TES, ENSG00000279086, MET, ENSG00000004866, ST7-OT4, ENSG00000277583, ST7-AS1, ENSG00000273596, ENSG00000288635, ANKRD7, TSPAN12, CPED1, AASS, ENSG00000234418, CADPS2, IQUB, NDUFA5, GRM8,
SND1, ENSG00000240790, ENSG00000292309, PRRT4, IMPDH1, ENSG00000273270, ENSG00000242588, CALU, SMO, LOC101928782, AKR1B1, CALD1, AGBL3, CYREN, AC083862.3, WDR91, TRIM24, SVOPL, ZC3HAV1, KLRG2, HIPK2, TBXAS1, KDM7A, KDM7A-DT, MKRN1,
NDUFB2, NDUFB2-AS1, BRAF, MRPS33, AGK, AGK-DT, SSBP1, WEE2-AS1, EPHB6, GSTK1, TCAF1, CUL1, AC005229.4, RNY3, ZNF398, ZNF282, LOC155060, ZNF777, ZNF467, ZNF862, REPIN1, LOC728743, KCNH2, CDK5, LOC128092247,
FASTK, TMUB1, GBX1, CHPF2, SMARCD3, WDR86, ENSG00000239911, GALNT11, KMT2C, FABP5P3, XRCC2, ENSG00000278998, EN2-DT, EN2, CNPY1, AC008060.2, RNF32, RNF32-DT, NOM1, ENSG00000224629, DNAJB6, MIR595, PTPRN2, ZNF596, ENSG00000223508,
AC004908.2, FBXO25, TDRP, CLN8, KBTBD11-OT1, ARHGEF10, AGPAT5, ENSG00000249898, FAM86B3P, PRAG1, CLDN23, MIR124-1HG, XKR6, ENSG00000269954, CTSB, MICU3, ENSG00000289225, MTMR7, PDGFRL, CSGALNACT1, FHIP2B, SLC39A14, SORBS3, PDLIM2, C8orf58,
LOC105379321, TNFRSF10A, TNFRSF10A-DT, LOXL2, SLC25A37, PNMA2, PBK, LOC100130612, EXTL3-AS1, INTS9, HMBOX1, DUSP4, ENSG00000285601, RBPMS, RBPMS-AS1, ZNF703, EIF4EBP1, ASH2L, BAG4, LSM1, DDHD2, AC084024.4, NSD3, AC087623.2, FGFR1,
GINS4, GPAT4, ENSG00000253133, AP3M2, AC103724.3, SLC20A2, FNTA, POMK, UBE2V2, ATP6V1H, RGS20, TCEA1, XKR4, TGS1, TMEM68, RPS20, SNORD54, ENSG00000253603, CHCHD7, PLAG1, BPNT2, FAM110B, SDCBP, AC068389.1, AC084082.1,
SLCO5A1, SLCO5A1-AS1, TRAM1, LACTB2-AS1, LACTB2, XKR9, ENSG00000285579, KCNB2, UBE2W, ENSG00000258677, ENSG00000286113, ELOC, JPH1, GDAP1, MRPS28, ZNF704, AC012533.1, ENSG00000290914, ZFAND1, E2F5, AC011773.1, ENSG00000260493, RBIS, CA2, ENSG00000253549,
WWP1, NBN, OTUD6B, OTUD6B-AS1, VIRMA, VIRMA-DT, UQCRB, UQCRB-AS1, LAPTM4B, FBXO43, POLR2K, ANKRD46, AP001330.1, SLC25A32, DCAF13, EBAG9, EBAG9UORF, RAD21, RAD21-AS1, MIR3610, TAF2, AP005717.2, COL14A1, SNTB1, ENSG00000272502,
HAS2-AS1, HAS2, TBC1D31, C8orf76, FBXO32, TYW2, ENSG00000253438, LRATD2, MYC, PVT1, MIR1204, DNAAF11, ZFAT, KHDRBS3, AC040914.1, SLC45A4, TSNARE1, AC134682.1, JRK, LYNX1, LYNX1-SLURP2, MAFA, ZC3H3, RN7SKP175, AC067930.8,
MROH6, EEF1D, TIGD5, PYCR3, GFUS, ZNF623, MAPK15, SACK1H, IQANK1, MIR4664, SCRIB, NRBP2, EPPK1, OPLAH, HSF1, BOP1, TMEM276-ZFTRAF1, KIFC2, TMEM276, ARHGAP39, ZNF251, ZNF16, ZNF252P-AS1, ZNF252P, C8orf33,
LOC124902108, SMARCA2, PUM3, ENSG00000289552, RFX3, ENSG00000288963, ENSG00000232104, CDC37L1, CDC37L1-DT, PLGRKT, RIC1, INCR1, RANBP6, GLDC, MAHAC, KDM4C, MPDZ, AL162386.2, ENSG00000288876, FREM1, PSIP1, BNC2, SAXO1, RRAGA, DENND4C,
RPS6, FOCAD, KLHL9, CDKN2A, ELAVL2, IFT74, PLAA, C9orf72, TOPORS, ENSG00000288684, NDUFB6, LOC105376020, UBE2R2, NUDT2, KIF24, CNTFR, ARID3C, GALT, ENSG00000258728, LOC730098, AL162231.2, ENSG00000261215, RUSC2, ARHGEF39, GBA2,
RGP1, AL133410.2, HINT2, RECK, GLIPR2, FBXO10, DCAF10, SLC25A51, PGM5P2, LOC107984035, RNA5SP283, LINC01410, AL512625.3, ENSG00000184523, AL512625.2, PGM5, TJP2, CEMIP2, TRPM6, C9orf40, ENSG00000203321, CARNMT1, RFK, GNAQ, TLE4,
GKAP1, LOC124900638, AL353743.2, KIF27P2, GAS1, DAPK1, CTSL, CKS2, MIR3153, SECISBP2, SEMA4D, GADD45G, ENSG00000285907, DIRAS2, SYK, ENSG00000289123, AUH, NFIL3, ENSG00000290644, WNK2, ENSG00000289031, FBP1, ENSG00000158169, PTCH1, ERCC6L2-AS1,
ERCC6L2, SLC35D2, AL133477.2, TDRD7, AL512590.3, AL359710.1, NR4A3, ERP44, INVS, TMEFF1, NIPSNAP3B, AL359182.1, ABCA1, SLC44A1, RAD23B, TMEM245, PALM2AKAP2, GNG10, PRPF4, CDC26, HDHD3, RGS3, TNC, TRIM32, FBXW2
